Set: Cardiac sarcoidosis
Species: Homo sapiens
Database: Enrichr library DisGeNET
Set type: genes associated with a disease
Resource: https://www.disgenet.org

Genes (11):
- ARHGEF2 (Rho/Rac guanine nucleotide exchange factor 2)
- ARMH1 (armadillo like helical domain containing 1)
- EBNA1BP2 (EBNA1 binding protein 2)
- IL2 (interleukin 2)
- IL9 (interleukin 9)
- LANCL1 (LanC like glutathione S-transferase 1)
- MAPK1 (mitogen-activated protein kinase 1)
- PSMD7 (proteasome 26S subunit, non-ATPase 7)
- RABEPK (Rab9 effector protein with kelch motifs)
- RPSA (ribosomal protein SA)
- TP63 (tumor protein p63)
